Cell type: Exc L5 FEZF2 CSN1S1, allen brain
Species: Homo sapiens
Database: Human Reference Atlas ASCT+B tables
Located in: Primary motor cortex
Organ: allen brain
References: Bakken, Trygve E et al. 2021. “Comparative Cellular Analysis of Motor Cortex in Human, Marmoset and Mouse.” Nature 598 (7879): 111–19. https://doi.org/10.1038/s41586-021-03465-8.; https://doi.org/10.1038/s41586-021-03465-8

Gene markers (3):
LOC105373592, VAT1L, OPN4
